Relations of Homo sapiens CCDC81 in curated interaction databases, through Pathway Commons

CCDC81 interacts with CD37 (IntAct) [PMID 21930792]; CD53 (IntAct) [PMID 21930792]; SCIMP (IntAct) [PMID 21930792].